Organism: Rattus norvegicus
Source: Rat Genome Database disease ontology annotations
Evidence codes: IEP expression pattern; ISO sequence orthology

Genes annotated directly (4):
- Mmp9 (matrix metallopeptidase 9): IEP PMID:16816895
- Ppia (peptidylprolyl isomerase A): exacerbates, ISO PMID:28594325
- Ccl28 (C-C motif chemokine ligand 28): ISO PMID:17954569
- Ccr5 (C-C motif chemokine receptor 5): ISO PMID:17641009

Disease: Respirovirus Infections
Infections with viruses of the genus RESPIROVIRUS, family PARAMYXOVIRIDAE. Host cell infection occurs by adsorption, via HEMAGGLUTININ, to the cell surface.
Identifier: DOID:9008225
Synonyms: Respirovirus infectious disease
Parent terms: is a Paramyxoviridae Infections
